ovary adenocarcinoma cell line
Homo sapiens, Harmonizome dataset TISSUES Text-mining Tissue Protein Expression Evidence Scores

Set type: tissue
Association: protein-tissue associations from automated text-mining of biomedical literature
Measurement: association by text-mining

Genes (624):
ERBB2, AKT1, TP53, CASP3, EGFR, MMP2, BAX, BIRC5, BCL2L1, ANXA5, CDH1, DIRAS3, TNFSF10, CCND1, CASP9, CASP8, IGHV3-30, MMP9, TWNK, EIF3A, GNRHR, GNRH2, PARP1, CD44, THEMIS2,
XIAP, OR2AG1, FOLR1, MUC16, PLAU, HIF1A, LPAR2, VEGFA, ABCB1, ONECUT3, SULF1, STAT3, ESR1, AMBP, MTOR, CDK4, DACH1, MCRIP2, ERBB3, TOP1, MUC1, FN1, WFDC2, OSGIN2, CCNB1,
HOOK2, PRR15L, CDKN1A, JUN, C3orf38, ERBB4, F2, ZNF654, CDH2, PGBD5, GNRH1, TNF, DESI2, NBPF10, MRTO4, PTEN, RPS6KB1, HDAC9, CDKN2A, BCL2, EPCAM, DIABLO, MIR22, BRCA1, BIK,
SKP2, HSP90AA1, CDK2, HRAS, TERT, ABCC3, MRPL38, ABCC1, TIMP2, SRC, IP6K2, VASH2, PPP4R3A, PIWIL3, LOX, CDK6, DYRK1B, STC2, PIK3CA, CTDSP2, PCDHB10, NACC1, ESR2, OGFR, ANXA3,
MAP3K11, CSAG3, CSAG2, PDCD4, ABHD4, GRAMD1B, IL2, SEBOX, STMN3, IGLV2-23, BUB1B, AKT2, FOLR2, DENND2D, MAP3K21, EPHA2, DNTT, RBM17, NFKBIA, EIF2AK3, ABCG2, PROM1, TSPO, PTGS2, HMGA2,
PTGS1, ERCC1, IGF1, CDK1, MSLN, MDM2, GRN, MIRLET7E, BIRC2, CUZD1, PNKD, OPCML, BECN1, TGFB1, RBL2, GBGT1, CDC25C, AKT3, GAL3ST3, CXCL8, GLB1, WNT5A, MEG3, FSHR, BTN3A3,
GAGE1, HBEGF, HOXA10, RBMS1, CGGBP1, PGR, PGRMC1, GADD45A, FASN, PADI4, FOXQ1, ZEB1, ILK, SMARCA5, RHAG, ETV4, SPINT1, STC1, MUC13, SMAD2, B3GNT7, PTPA, PRDX3, MIR21, CHEK1,
B4GALNT3, PDGFD, BCL2L11, THBS1, EHD1, PTPN21, NINL, GAGE12G, BTN3A2, DNMT3A, ABCB8, DNMT1, SERPINB11, GEMIN6, COL16A1, PTPN13, SMARCD1, FBLN1, CXCL1, MAP1LC3B, SSTR2, PDZD4, ERCC5, GTF2H1, CENPW,
MLXIP, BID, XPO1, ENPP2, ALB, WWOX, OGA, ARHGAP32, HPN, NTM, TNFRSF10B, FOS, H2AX, SBK1, S100P, LTB4R2, GAGE12I, GUSB, GRPR, CADM2, ABCB10, BIRC3, TMSB15A, HAS3, CXCL12,
CLDN3, ROBO1, DIXDC1, MMP14, KLF6, ANKRD17, DSTN, JAK2, CDKN1B, ESRRA, XCL2, IFIT2, ABCC5, LSM14A, RCC1, BRMS1, GADD45GIP1, EFNA1, BRMS1L, TWIST1, MC1R, IL1B, FBN3, DPP8, EEF1A2,
NOTCH1, CD24, TLN1, VGLL3, VASH1, ST14, IL1A, MAPK3, AR, PTPN12, HLA-A, LTBP3, GSTA4, GSTP1, CHMP1A, ESRRG, SIK3, FLT1, IL6, MAPK4, NME1-NME2, ALCAM, LTBP2, CSK, IGF1R,
ABCD4, H3-7, KLK10, GAPDH, DOCK1, TWIST2, CFL1, MIR145, BSG, CXCR2, SDC2, H3-3A, PRB2, H3-3B, PLAAT3, TICAM2, RARB, NANOG, ICAM3, MSH2, PAGR1, RNF123, ZNF675, HSD3B2, DNMT3B,
KLK4, CD247, ESRRB, PRPS1L1, CXADR, ABCF2, HTRA1, GLI1, MACROD1, RASSF1, AURKA, UCA1, TSC22D3, EPHB4, MRTFA, C1R, SQSTM1, PCNA, BRCA2, APC2, HDAC1, MAPK14, TGFBI, HOXC5, MET,
SPA17, FGF2, CAV1, NOTCH3, GSTK1, RGS17, GP2, GUCY1B1, COL18A1, MYC, MED19, CHST1, NCEH1, PDCL3, MAEL, MLH1, EPO, FMNL1, SYNE1, NLRP4, LAMTOR5, TRIP6, OPA3, HELZ, RSF1,
PLXDC1, CASP7, ATG12, KRAS, NME2, LRPAP1, SMUG1, EZR, LASP1, RAC3, WAS, NTSR1, CAPN7, GSTA3, SLC25A37, RAC1, MIR98, GSTA2, POU6F1, HSP90B1, EHD2, INPP5J, PYGO2, GSTA1, RAB35,
ROBO2, DPH1, MX1, MAP4, CASP4, VMP1, TNFRSF21, MAGEA6, ADGRE5, NOTCH4, GBP2, FASLG, DPP4, TMPRSS3, BCL9, EXOSC8, PAEP, PROC, ZHX2, PCM1, HIPK3, MANEA, DNAJC15, ZFYVE9, CDC25A,
TXNL1, GMDS, MAP3K20, CASP6, RAD51, GAGE12F, BCL2L10, ABCC6, GSK3B, MIR210, ATP2C1, BRD7, PAPPA, DEPTOR, ICAM1, BBC3, HSPA4, SEMA4D, LHCGR, PPARG, DCC, RPS6, ABCC2, ADAM10, PSME1,
HGFAC, HAS2, SLC7A5, TIMP1, FGF7, SMC1A, FANCF, PHB2, NDC80, KDM1A, MIB2, PLCG1, RUNX3, MMP7, ST6GAL1, EPOR, HNF1B, MUC4, HBA1, AGK, FANCD2, DDIT3, CASP10, ANXA4, CHRDL2,
ROCK1P1, ROCK1, PEA15, RPSA, IGFBP7, CHMP2B, GLIPR1, FUT2, RNF112, CD46, HTR1F, GREM1, GBE1, TRPC6, EPHA3, POU1F1, ELF3, PLD1, DAB2, ETS2, IGFBP6, RGS6, ARHGAP18, CBARP, MADD,
STARD13, SLC25A20, GADD45B, KLK14, PANX3, UPP1, SARS1, JUND, FBXO17, STX8, CLN3, NR0B1, TYMP, TIAM1, NID1, CYP19A1, CX3CL1, IGFBP5, TGFBR2, BCAN, AGPS, CXCR4, PLG, ANXA2, SMAD3,
IL32, MYEF2, IGFBP2, LAMP1, PTPN1, PCLAF, ITGB1, CYGB, RARS1, IGFBP1, GCH1, PDGFRA, CA3, TGFBR1, KLK6, AHCYL1, BCL2L12, MAPK11, RB1, MTA3, MACC1, TFRC, EFNA4, ALOX12, SDC1,
AIRE, CRIM1, IRS1, INHA, CDKN3, IGFBP3, H1-3, VEGFC, PTPN3, MAST4, MARK3, CTSD, LGALS7, CIB1, PLPP3, SCGB3A1, MRAP, TMC6, ANPEP, CCL25, FGFR1, DICER1, SERPINB5, HGF, SIGLEC9,
RGS19, PSMC6, RNASET2, PLAAT4, JAK1, SGTA, NRAS, TMPRSS4, BST1, RAB25, PELP1, PCCA, FST, AIFM1, CD55, TFAP2C, SAA4, CD83, SIGLEC7, CYTL1, MLPH, CD59, SNAI1, TNFAIP8, MMUT,
ELMO1, CCL20, ABCC9, IQGAP1, MAP2K1, FBXW7, ANGPT4, CUL5, IFNA2, ATAD2, FTL, SLPI, KLF4, NSG2, HOXA4, FGF16, FTH1, MVP, ERV3-1, TRAF5, CTNNB1, RAPGEF1, GPER1, SMARCE1, RGS10,
BCL2L2, PPM1D, DPP10, CLDN16, CLDN4, AKR1B1, PNLIP, POLM, MIR203A, RDX, HOXB5, CA9, TUBB2A, ERCC3, KLK5, IRF9, HNF4A, HES1, MFGE8, ELF4, HES6, OAS1, CASD1, CD177
